# hereditary angioedema

Organism: Homo sapiens
Source: Rat Genome Database disease ontology annotations
Evidence codes: EXP inferred from experiment; IAGP association of genotype and phenotype; IDA direct assay; IEP expression pattern

An angioedema that is characterized by recurrent episodes of severe swelling of the skin and mucous membranes.

Genes annotated directly (6):
- F12 (coagulation factor XII): EXP from CTD PMID:19477491; IAGP PMID:21849258 | disease progression, IEP PMID:9129025
- F2 (coagulation factor II, thrombin): disease progression, IEP PMID:9129025
- F7 (coagulation factor VII): disease progression, IEP PMID:9129025
- KNG1 (kininogen 1): EXP from CTD PMID:9734886; IAGP from ClinVar PMID:33114181
- SERPINA1 (serpin family A member 1): IAGP from ClinVar PMID:28492532
- SERPING1 (serpin family G member 1): EXP from CTD PMID:19477491; IEP PMID:15356570 | treatment, IDA PMID:22800873

Further genes annotated to more specific terms (6):
ANGPT1, C1S, HS3ST6, MAK, MYOF, PLG

Identifier: DOID:14735
Synonyms: HAE; HANE; hereditary angioedemas; hereditary angioneurotic edema; hereditary angioneurotic edemas
Parent terms: is a autosomal dominant disease; is a angioedema
Child terms with annotated genes: hereditary angioedema 4 (1); hereditary angioedema 5 (1); hereditary angioedema 6 (1); hereditary angioedema 7 (1); hereditary angioedema 8 (1); hereditary angioedema 1 (3); hereditary angioedema 3 (1)
